Gene list: PMC2786169 F4
Species: Homo sapiens
Database: Enrichr library PFOCR Pathways 2023
Study: PMC2786169
Set type: genes read from a pathway figure of a published paper
Resource: https://pfocr.wikipathways.org/

Genes (9):
BAD, BCR, CRKL, GRB2, JAK2, MYC, SOS1, STAT1, STAT5A
